8-(4-chlorophenylthio)guanosine 3',5'-cyclic monophosphorothioate
Homo sapiens, Harmonizome dataset CTD Gene-Chemical Interactions

Link: http://ctdbase.org/detail.go?type=chem&acc=C090860
Set type: chemical
Association: gene-chemical associations by manual literature curation
Measurement: association by literature curation

Genes (9):
ALOX15, PRKG1, PPARG, XDH, NFATC1, MAPK8, FABP4, IL4, CEBPB
